Breast_cancer_cell
Homo sapiens, Enrichr library Jensen TISSUES

Set type: genes or proteins expressed in a tissue or cell type
Resource: http://tissues.jensenlab.org/

Genes (220):
HSPD1, CHRNA7, COPRS, NPIPB3, PHF19, PRMT5, RPS16, LSM4, NUPR1, RPS27, PEPD, PA2G4, TP73, FKBP4, RIC3, TFAP2C, CEP85L, ETV5, PSMC1, BPHL, MUC1, PDIA3, TNKS2, PGAM1, STK4,
RPLP2, PMCH, ZBED8L, UAP1, RPS12, LRRC59, ICE2, SEMA6B, HSPB1, CTSO, MPHOSPH10, BLID, SAFB, BLTP2, MUCL1, PTP4A1, METTL17, DEPDC1B, TUBG1, PRPS2, ERBB4, PARS2, PTPN14, MDM4, ABCG2,
PGR, S100A11, FIBP, KRT16, TUBB3, ADAM9, ZNF202, RPS19, SH2B1, GEMIN2, NOTCH2, KPNA1, RRM2, PIAS3, COA4, SPNS1, KANSL1, TMEM259, SRXN1, SP100, RPAP1, ANGEL1, LARP1, USP7, RAE1,
CD44, SLC2A5, JTB, MFGE8, SYNE4, TPM1, ING2, SIGMAR1, FASTKD4, TRIM24, RRM1, SRPRB, CAPZA2, STC2, CMAS, POTEF, MAGED2, RHOA, EIF3E, 61E3, RXRB, LASP1, TIMP3, GREB1, WNK1,
ZMYND8, MTHFD1L, TRPC4AP, ESR1, HNRNPC, RER1, TP53I3, AVPR2, SNCG, SOD2, ERH, NDUFA13, KPNA2, GABRA5, PMPCA, STK3, PSMD5, MATR3, INSIG1, CALCR, LYSMD3, IMMT, TPD52L1, DIP2A, PTPN13,
TAOK2, TERF2, ERBB2, TXNRD1, SLC9A6, OTUD4, GYG2, BIRC5, REV1, SNRPD2, KRIT1, LCK, VIM, PRSS50, GLS2, INF2, GPSM1, TPI1, KDM5B, NRG1, OGDH, SLC23A2, BCAR1, TMEM238, NSUN5,
CCNT1, PLK4, GNL2, IKBKG, USP15, RHEB, LMO4, TFAP2B, CLTC, ING1, NONO, TPD52, EBAG9, PTP4A2, CANT1, TFF1, PTK6, HMGB1, HMMR, KRT7, HNRNPK, PDCD11, EGLN2, PTBP1, STARD3,
PRLR, BOD1L1, CSTF3, DDR1, LMAN1, SMARCC1, SFXN4, CASC3, ADAM15, PPP1R8, POU5F1B, CCDC134, CDK1, A8K854, MMP17, LGALS1, MMP13, PACSIN3, EIF3A, HDLBP, TBX3, SLC3A2, TRAF4, SCARB2, B4GALT5,
HSPA5, RMND5B, ENAH, ARHGAP35, TPM2, CENPF, PPP2R5A, TXN, RNF31, PSMD6, TPM3, SMAD1, TUBB, MEAK7, DNAJC11, RARB, TPT1, KRT81, SARNP, WWP1
